microRNA set: PLET1
Species: Homo sapiens
Database: miEAA, miRTarBase mature

microRNAs (31):
- hsa-miR-3200-5p
- hsa-miR-4251
- hsa-miR-4329
- hsa-miR-4635
- hsa-miR-488-3p
- hsa-miR-548a-5p
- hsa-miR-548ab
- hsa-miR-548ad-5p
- hsa-miR-548ae-5p
- hsa-miR-548ak
- hsa-miR-548am-5p
- hsa-miR-548ap-5p
- hsa-miR-548aq-5p
- hsa-miR-548ar-5p
- hsa-miR-548as-5p
- hsa-miR-548au-5p
- hsa-miR-548ay-5p
- hsa-miR-548b-5p
- hsa-miR-548bb-5p
- hsa-miR-548c-5p
- hsa-miR-548d-5p
- hsa-miR-548h-5p
- hsa-miR-548i
- hsa-miR-548j-5p
- hsa-miR-548o-5p
- hsa-miR-548w
- hsa-miR-548y
- hsa-miR-559
- hsa-miR-5680
- hsa-miR-5694
- hsa-miR-6761-5p
